disorder of sexual development
Caenorhabditis elegans, Alliance of Genome Resources disease annotations

A gonadal disease that is characterized by atypical development of chromosomal, gonadal, or anatomic sex.

Identifier: DOID:1923
Synonyms: ambiguous genitalia; disorder of sexual differentiation; Disorders of Sex Development; disorders of sexual development; genital ambiguities; Genital Ambiguity
Parent terms: is a gonadal disease; is a Urogenital Abnormalities
Child terms with annotated genes: Mullerian aplasia and hyperandrogenism (1); methemoglobinemia and ambiguous genitalia (1); cryptorchidism (12); hyperandrogenism (2); gynecomastia (10); gonadal dysgenesis (44); pseudohermaphroditism (9); androgen insensitivity syndrome (2); Adrenogenital Syndrome (16); Sex Chromosome Disorders of Sex Development (2); 46, XY Disorders of Sex Development (37); 46, XX Disorders of Sex Development (9); Ovotesticular Disorders of Sex Development (1)
Evidence codes: IEA electronic annotation

Associated genes (6):
- stdh-2 (Putative steroid dehydrogenase 2): implicated via orthology, IEA based on HSD17B3 (Hsa)
- stdh-1 (Putative steroid dehydrogenase 1): implicated via orthology, IEA based on HSD17B3 (Hsa)
- cyp-29A4 (Cytochrome P450): implicated via orthology, IEA based on cyp19a1a (Dre)
- stdh-4 (Putative steroid dehydrogenase 4;Steroid dehydrogenase): implicated via orthology, IEA based on HSD17B3 (Hsa)
- dhs-5 (putative oxidoreductase dhs-5): implicated via orthology, IEA based on HSD17B3 (Hsa)
- stdh-3 (Putative steroid dehydrogenase 3): implicated via orthology, IEA based on HSD17B3 (Hsa)

Further genes annotated to more specific terms (82):
lsy-12, fkb-6, daf-2, C07D8.6, wrt-4, eral-1, kal-1, mrps-22, exc-15, rha-2, hars-1, ZC443.1, maoc-1, adt-2, dap-3, Y110A7A.9, F56C11.3, wrt-7, hhat-2, wrt-8, egl-15, npp-5, sws-1, alr-1, elt-1,
wrt-6, ced-3, asp-12, gei-1, asp-1, spr-2, asp-5, ifa-1, asp-17, asp-7, strl-1, grd-1, F53F1.2, daf-12, cytb-5.1, grd-11, hhat-1, asp-4, ifb-2, ifc-1, emb-8, clpp-1, twnk-1, asp-15, vab-3,
cwn-1, nhr-48, lars-2, mua-6, unc-55, C01G5.5, fshr-1, sul-2, let-767, wrt-1, rbr-2, sox-4, anc-1, dhs-28, cyp-44A1, grd-2, nhr-25, asp-18, Y39G8B.1, ceh-53, Y6B3B.9, qua-1, ifa-3, lmn-1, pole-1,
hsf-1, C56G3.2, asp-16, sex-1, hog-1, nex-2, asp-3
